# lateral terminal nucleus of the accessory optic tract, lateral part

Organism: Mus musculus (genes given as human orthologs)
Source: Harmonizome dataset Allen Brain Atlas Adult Mouse Brain Tissue Gene Expression Profiles
Set type: tissue
Association: gene-tissue associations by differential expression of gene across tissues
Measurement: gene expression by in situ hybridization

High expression (440):
RETSAT, NDUFS3, ADRA2B, CLP1, DGKA, BZW1, RAB28, INAVA, PIAS2, SENP2, SREK1, RPRD1A, RNF141, PJA2, CXXC1, LZTR1, DBNDD2, RASL10A, REEP2, IL10, VPS45, WIPI1, MVP, SMIM1, RPL17,
MRPL3, RRP15, SLF2, PDS5A, INVS, ZBTB17, FUCA1, BTN2A2, RAB33B, MCM6, CDH19, BPTF, NSF, CIITA, UBALD2, TSPOAP1, TAB2, MED17, HAS1, P4HB, SF3A3, SYDE1, CHCHD3, SBF1, EZH1,
RNF122, C12orf57, MRC1, LOC152586, LAPTM5, CTSF, ELMO2, PPRC1, LCT, NUDT13, TANC1, CDC40, LGALS4, TCF12, CYP7B1, METTL15, ANAPC16, NTNG2, CNOT3, ATL2, COPZ2, RNASE9, MCOLN1, DKK1, EHD1,
BNC1, LMTK3, ARCN1, PRDM5, FYCO1, FBXO25, UNC45B, USP4, PCMTD2, SEC24D, RRAS2, PROX1, AXDND1, NSUN7, FBH1, RNF4, SLCO4C1, TTPA, RBL2, RNF8, GPN1, PPP4R3B, COL4A6, UBXN1, PPP1R11,
INTS14, MAP7D3, ST18, PROS1, FAF2, SAMM50, TOGARAM1, IL1RAP, SLITRK3, SENP3, HEPHL1, EIF3L, CEP57L1, ATP2C1, DPY19L2, GLIS3, MIB2, SPIDR, ABCC8, TANGO2, CHORDC1, OR10C1, ELP2, CRACR2A, GON4L,
CDC23, ZCCHC7, ACE2, ITPKA, SFTPD, ERCC6L2, SHE, SNX4, EIF3H, RSL1D1, CARMIL1, WDR12, GRXCR1, SLC10A6, TTC13, HRAS, ATM, MOS, DSG4, NOP2, OR4Q3, SPATA25, OR51A7, TTLL10, GANAB,
RNASE11, SLC6A13, C2CD4C, C6orf62, SPON1, NEUROD4, FKBP5, SLC66A2, TNFRSF18, RAD51D, ZSWIM8, TNF, MPI, RPL18A, BANF1, TDO2, NID1, SAFB2, TPM3, DTD2, VTN, GBP6, MUSTN1, PKIA, MAD2L1,
KIAA1191, PRKAG3, CDK5R1, ZFPM2, EGFL7, STON1, FAM174A, CCDC12, KRT5, SYS1, STXBP6, MGAT3, MFAP4, MNT, RNF19A, ZNF726, OR14J1, MECP2, CEL, CHD3, CRISP1, PFN4, CERS6, CLVS2, TBC1D22A,
VWF, IFT20, MYL9, BCL7A, TRRAP, DUSP18, FBXO24, ZNF512B, MECOM, ATF7IP2, NAGS, BTC, RHBDL2, SPO11, DDX28, SHMT2, SEC14L3, PRDM2, CYB5D2, DNAL4, MTCH1, CCDC17, CSF2RA, B9D2, DSP,
PDE4DIP, DDX31, UBE2D1, KCNJ11, NARF, FHIT, NKIRAS2, CTSA, UBE2M, PABPC5, ANKH, ZNF558, RUMY1, DYDC1, MBNL1, KLF13, SCAF11, SH3GL1, SLC13A3, TGFBR2, TOMM6, MPHOSPH10, IPPK, PLCG1, CXCL6,
SIRT1, HPN, SLC24A3, SPICE1, FFAR3, ONECUT1, DCPS, AASS, SPINT4, KLHL32, SAXO5, NUP93, ZNF518B, NAGLU, SIPA1L3, LRIG3, RASIP1, PYGB, CTDSPL2, SP1, KPNA4, DDX4, GJB6, IQGAP3, VPS18,
GCDH, HS2ST1, ABCC4, TMEM120A, NELL1, LRRTM4, DHX40, ADAMTS20, KIAA0232, TXK, SERPINI2, GARIN5B, CRLF1, BAG4, OR4D5, TRIM9, TMOD4, CENPI, SLC39A6, NPRL3, TMPRSS3, MOCS3, NFX1, SNX15, SLC6A20,
SARS2, SLC4A7, MRPS9, EYA4, NTF3, OSER1, LTAP1, CAB39, SLC7A14, SEC11A, MRPL24, PHEX, RBPMS, PIKFYVE, IFITM5, NFKBIB, LRCOL1, WDR91, DNAJC28, LY86, INPP5B, CCDC28B, KLRG2, NDUFS4, TBC1D20,
SIN3B, SRSF10, HAGH, EIF5A, GPC4, NGRN, HDAC1, HNRNPM, SNAP23, LYST, MSR1, SNTB2, ZSWIM4, PALLD, MAP3K14, PITX2, MTDH, PDXP, ENAM, ICAM2, ATP6V0A2, TMC5, SELENBP1, SLC29A4, GID4,
SLC34A3, NOP53, C1QC, HECA, TMEM174, UQCC6, RFT1, GGT7, EPHX3, MORN2, CD3D, LRRC69, CFH, FIGNL1, GDF15, ASAH1, CTBP2, SLC25A45, TRPC6, TAOK1, SMARCD2, ZBTB20, RBPJL, COL1A2, TIFA,
TSPO2, VPS50, SPECC1, HS1BP3, TNFAIP6, EPHA7, ACKR5, MMP28, OTOP3, ZNF567, BCAS1, RCC2, CLEC14A, UQCC4, C1orf52, HINFP, TMEM41A, COQ8A, NOB1, JMJD6, CNOT10, KRTDAP, VCAM1, KMT2C, ANAPC1,
TRPA1, OLFML3, COL1A1, TMEM17, GPR160, SLIT3, PPP1R26, ZCCHC24, IQGAP2, CCDC85A, MYOC, FBXO47, OR10A2, SH3BP5, PAX3, DUSP13B, NUP160, ZBTB10, BLOC1S4, DDR2, PSPC1, ADCY7, RINT1, EFTUD2, SLC7A11,
OR1M1, ZNF449, CNOT6, GFOD1, TNFRSF25, SLC15A1, BLOC1S6, TCF7L1, RIPOR1, PHIP, CLCN7, INSIG2, DDX41, MINPP1, RDH16

Low expression (354):
GPRIN2, ACACB, CEP41, EPB41L5, ADM, SLC5A7, PRKAB1, GUCY2C, CHIA, GALNT4, TADA2A, CLCC1, HACD1, HM13, SNRPD2, NXPE4, ZBTB21, AP3S2, VWA5A, CASK, CFAP58, FDXR, KATNBL1, PCDHGA2, TLX2,
IMPA2, PPEF2, SEMA3A, FRG1, CRIPTO, PCYT1B, ALKBH1, HAUS4, ABHD2, GASK1A, B3GNT7, UBXN7, SPRYD4, DRC10, RC3H1, CD79A, PDIA2, ALPK2, PIGF, RAB3B, CLYBL, SUPT6H, DHH, ENTPD5, COX4I2,
ALPG, ATG12, ROS1, ODF2L, ARHGAP5, RIOX2, SLC18A3, HDAC4, BPIFA2, INSL6, TEX22, CYP24A1, KIF26A, MPP4, POLD2, GPR82, LYPD4, DNAH6, BIRC5, METTL18, KRTCAP2, AQP1, OSBPL1A, CPNE2, CSPP1,
MRPS23, CHST10, ENOX2, CCDC180, CCN4, MGMT, RFXANK, CABLES1, LMX1B, LAIR1, CCDC83, MYCT1, VEPH1, FILIP1, ZNF467, PELI3, ABCB4, GSPT2, CFAP68, BPI, PDE6B, CNR2, DHRS9, SLC7A5, ZBTB24,
CHST4, CD320, NCAPG, ADAM19, ZNF688, VPREB3, KRT17, PTGR1, D2HGDH, NPB, RCC1L, ZNF208, SLC35F6, C10orf90, SRBD1, SYDE2, INHBA, INSL5, DIO3, IPO13, PLCB3, TEX38, ANKUB1, TSR3, NOL4,
PARD6G, BARX2, RAB7A, GPR6, GLTPD2, PLET1, NSUN6, TMEM117, C1orf74, DLX1, PTPDC1, WWP2, PYY, ANAPC13, IQCJ, TPP2, SIRT4, APCS, GALNT7, SNX31, GAREM2, SMPX, NTN3, LGALS1, PGAP3,
BCAT2, MCM3, RAB22A, HSD17B10, LRRC63, ACCS, ZBTB22, EVX1, SLC25A31, ZNF879, PIK3C2A, RNASEH1, MCRS1, RHBDF1, NDUFA7, XPC, AKR1D1, SLC67A2, GHDC, EDEM1, ITGAD, UFSP1, GSTA3, KRT18, TNK1,
IFIT1, GARIN5A, CCDC18, EGF, H2AC15, DNAAF6, ITGA2B, ADAMTSL2, LDLRAD4, PLAAT1, PKD2L2, LYRM9, SHQ1, CCDC32, NUDCD3, SPMIP9, PCSK9, ARL6, SH3PXD2A, CYP17A1, GRIN3B, KDM5D, HOXB1, RNF224, KIF12,
KCNK4, MLF1, LHFPL1, ENTPD8, C22orf23, ANKRD28, MRPS11, BYSL, CFAP65, H2BC10, CCL22, NANOS2, BBOX1, IFT74, TMA7, MTHFR, TAS2R41, PIERCE1, HYPK, SLC17A2, ZKSCAN8, MED31, SOSTDC1, HOMER2, CEPT1,
SUPT3H, MLXIPL, SMYD3, PKD1L2, B3GNT8, HOXA2, GIMAP4, BCORL1, FAM76B, EPM2A, CNGA2, NSMCE1, ARF4, MORN5, PPIH, CFAP20, ATIC, PITHD1, TEX12, CXCL16, CDH1, RGS20, PGLS, CMPK1, MOB3A,
MUC13, ZMYND10, S1PR4, DCAF10, IL36A, BTK, USP43, PON3, NPFF, ACTL6A, TEX261, ARMCX5, MEP1A, USO1, ZSWIM3, BID, TSPAN15, AANAT, GCNT1, LAT2, XKR8, BTLA, METTL22, TRHR, RPP14,
MAOB, FBXO46, KRT71, BACE2, NUF2, RPL7L1, SLC5A11, APMAP, ZCCHC4, CASC3, CRADD, LRRC72, AKR1C3, ALK, CRYZ, MACO1, CFAP300, ATG2A, PPP2R2B, CMC2, PLA2G4A, CUL5, PATL1, TMEM232, PEX11B,
GRHL2, TAF1D, COL4A2, APOC2, CDCA7, CD86, LRRC14, TM6SF1, VDR, SOCS6, ACBD4, LRRC58, IPO5, PNPLA2, EHF, SLC30A4, CEP70, SYNC, MTARC2, RINL, ROPN1L, FABP3, CLEC18B, EIF4G3, SLC44A3,
GALNT1, TBX6, MAPK1IP1L, RASA2, MAEL, SRXN1, DRC9, NR5A1, CRHR2, FBP2, COQ8B, TOGARAM2, SSR4, ORC2, MARCO, DNAH2, DUSP29, FKBP11, ZC2HC1B, SLC33A2, TMEM53, ASH1L, ATP1B4, BOC, TFF3,
ZSCAN20, AAR2, CFAP418, HMGCLL1
